Transcription factor: PAX5 (paired box 5)
Species: Homo sapiens
Database: ChEA3 tissue library, colon
Content: genes co-expressed with the factor in samples of this tissue

Co-expressed genes (300):
CD22, MS4A1, STAP1, CD19, P2RX5, FCRL1, FCRL3, DTX1, CLEC17A, IRAG2, FCRLA, BLK, CR2, TLR10, SP140, CD79B, POU2F2, SLAMF6, CLEC2D, FCRL2, BTK, RCSD1, CD37, P2RY8, FCER2,
CXCR5, CARD11, TCL1A, IKZF1, NLRC3, PRKCB, SASH3, HLA-DOB, MAP4K1, IL21R, IKZF3, FCMR, HVCN1, WIPF1, CD53, ETS1, DOCK8, INPP5D, TMC8, SEPTIN6, IGHD, BANK1, ACAP1, JAK3, SEPTIN1,
AKNA, CCR6, EVL, PLEKHA2, GGA2, TNFRSF13C, LINGO3, LAPTM5, NIBAN3, ITGAL, CD72, IL16, TIGIT, PDCD1, LTB, DOCK2, CARMIL2, RHOH, TRBC2, CSK, CD180, HCLS1, SEMA4D, PTPRC, LAT2,
BTLA, BACH2, ARHGDIB, VAV1, TRAF3IP3, RASAL3, CD48, PTPRCAP, ADGRG5, PDE7A, TNFAIP8, CD28, TRAC, ARHGAP30, RASGRP2, CD6, CD40LG, NCKAP1L, PTPN6, RAC2, LCK, TRBC1, PARVG, TMC6, TBC1D10C,
IRF8, LCP1, SP110, PIK3CD, TESPA1, GPR18, FAM78A, ARHGEF1, CORO1A, CPNE5, RASSF5, RIPOR2, LY86, LPXN, ARHGAP45, RP11-564A8.8, MYO1G, MOB3A, ARHGAP25, CERKL, SIPA1, PIK3IP1, CRIP3, FYB1, APBB1IP,
RP11-75L1.2, EVI2B, ITK, SPOCK2, DEF6, LIMD2, CD2, CYBC1, TCF7, ARHGAP9, KCNAB2, KLHL14, RASGRP1, UCP2, ARMH1, LSP1, GPSM3, CYFIP2, IL2RB, CD3D, PTK2B, SUSD3, EVI2A, LAT, TRAT1,
ARHGAP4, IPCEF1, ARHGEF6, STAT5A, PSD4, NLRP1, DOK3, ICOS, RFTN1, RASSF2, CLECL1, PIK3AP1, WAS, KLHL6, TTC24, PLCB2, DBNL, ZNF831, NAPSB, FGD2, DAPP1, ITGB7, FMNL1, DENND4B, CCR7,
C16orf54, CR1, BTN3A1, SLA, ZNF671, STK10, BCL11B, SH2B2, CARD8, TRAV12-1, TRBV7-9, CDC42SE1, FGD3, BIN2, ADORA2A, CYBB, MSL3, RUNX3, HTR3A, PACS1, TFEB, ZHX2, SLAMF1, ADCY7, TRAV21,
LYN, TRBV6-6, GIMAP7, IFI16, PSTPIP1, CBFA2T3, NCF1B, NCF1C, TRBV10-3, TMEM156, DENND1C, CELF2, CD96, ZAP70, TRAV8-1, LRCH4, ST6GAL1, TRBV18, CYLD, CYTH4, CD3E, TRAV14DV4, GTSF1L, STAT5B, RGS19,
RP11-330H6.5, PRKD2, SSH2, OR13A1, GAPT, CHMP7, TRAV8-4, CNTRL, LILRB1, TRBV4-1, VAMP1, TRAV5, ABCD2, KLRB1, HSH2D, SNX20, CCDC88B, ICAM3, BTN3A3, ALOX5, IL7R, S1PR4, GRK2, GCSAM, ANKRD13D,
PPM1M, VPREB3, SELL, CCND3, RNF166, TLR6, PPP1R18, GVINP1, GPR171, TRBV6-1, TRBV21-1, THEMIS, SMAP2, PYHIN1, CD5, RGS14, PCED1B, CXorf65, TRAV12-2, NLRC5, TRBV30, CCM2, FERMT3, PREX1, TYK2,
GMFG, IRF5, LYL1, DGKA, DENND3, ITGB2, GNG2, HLA-DMB, HLA-E, GIMAP4, RNF44, TRAV41, ITGA4, THEMIS2, RAB37, TRIM22, C11orf21, SAP25, TRAV24, LEF1, TRBV19, CD79A, AGAP2, TCL1B, PTPN7
